# 2-oxo-4-hydroxy-4-carboxy-5-ureidoimidazoline decarboxylase activity

Organism: Pseudomonas aeruginosa PAO1
Source: Gene Ontology annotations
Aspect: molecular function
Evidence codes: IBA biological aspect of ancestor; IEA electronic annotation

Catalysis of the reaction: 5-hydroxy-2-oxo-4-ureido-2,5-dihydro-1H imidazole-5-carboxylate + H+ = S-allantoin + CO2.

Genes annotated directly (1):
- PA1516 (hypothetical protein): enables, IEA; IBA

Identifier: GO:0051997
Synonyms: 4-(carbamoylamino)-5-hydroxy-2-oxo-2,5-dihydro-1H-imidazole-5-carboxylate decarboxylase activity; OHCU decarboxylase activity
Parent terms: is a carboxy-lyase activity
